# GO0071383 cellular response to steroid hormone stimulus

Organism: Homo sapiens
Source: miEAA, miRWalk GO mature

microRNAs (15):
- hsa-miR-93-5p
- hsa-let-7a-5p
- hsa-miR-335-5p
- hsa-miR-125b-5p
- hsa-miR-10a-5p
- hsa-miR-205-5p
- hsa-miR-30c-5p
- hsa-miR-423-5p
- hsa-miR-96-5p
- hsa-miR-33a-5p
- hsa-miR-192-5p
- hsa-miR-92a-3p
- hsa-miR-598-3p
- hsa-miR-122-5p
- hsa-miR-215-5p
